retinal ganglion cell axon guidance (GO:0031290)
Rattus norvegicus, miEAA, GO Annotations indirect mature

microRNAs (1):
rno-miR-31a-5p
